# regulation of membrane repolarization during ventricular cardiac muscle cell action potential

Organism: Gallus gallus
Source: Gene Ontology annotations
Aspect: biological process
Evidence codes: IEA electronic annotation

Any process that modulates the frequency, rate or extent of membrane repolarization during ventricular cardiac muscle cell action potential.

Genes annotated directly (1):
- CASQ2 (calsequestrin 2): involved in, IEA

Identifier: GO:1905024
Parent terms: is a regulation of ventricular cardiac muscle cell membrane repolarization; is a regulation of membrane repolarization during cardiac muscle cell action potential
Regulates: regulates membrane repolarization during ventricular cardiac muscle cell action potential
